Organism: Mus musculus
Source: Alliance of Genome Resources disease annotations
Evidence codes: IEA electronic annotation; TAS traceable author statement

Associated genes (28):
- Bcl2l2 (BCL2-like 2): marker via orthology, IEA based on BCL2L2 (Hsa)
- Bcl6 (B cell leukemia/lymphoma 6): implicated via orthology, IEA based on BCL6 (Hsa) | marker via orthology, IEA based on BCL6 (Hsa)
- Card11 (caspase recruitment domain family, member 11): implicated via orthology, IEA based on CARD11 (Hsa)
- Cd22 (CD22 antigen): implicated via orthology, IEA based on CD22 (Hsa)
- Cd40 (CD40 antigen): implicated via orthology, IEA based on CD40 (Hsa)
- Cd79b (CD79B antigen): implicated via orthology, IEA based on CD79B (Hsa)
- Dicer1 (dicer 1, ribonuclease type III): marker via orthology, IEA based on DICER1 (Hsa)
- Ezh2 (enhancer of zeste 2 polycomb repressive complex 2 subunit): marker via orthology, IEA based on EZH2 (Hsa)
- Fcgr2b (Fc receptor, IgG, low affinity IIb): implicated via orthology, IEA based on FCGR2A (Hsa)
- Fcgr3 (Fc receptor, IgG, low affinity III): implicated via orthology, IEA based on FCGR2A (Hsa)
- Gstm1 (glutathione S-transferase, mu 1): implicated via orthology, IEA based on GSTM1 (Hsa)
- Gstm2 (glutathione S-transferase, mu 2): implicated via orthology, IEA based on GSTM1 (Hsa)
- Gstm3 (glutathione S-transferase, mu 3): implicated via orthology, IEA based on GSTM1 (Hsa)
- Gstm6 (glutathione S-transferase, mu 6): implicated via orthology, IEA based on GSTM1 (Hsa)
- Gstp1 (glutathione S-transferase, pi 1): implicated via orthology, IEA based on GSTP1 (Hsa)
- Gstp2 (glutathione S-transferase, pi 2): implicated via orthology, IEA based on GSTP1 (Hsa)
- Gstp3 (glutathione S-transferase pi 3): implicated via orthology, IEA based on GSTP1 (Hsa)
- Gstt1 (glutathione S-transferase, theta 1): implicated via orthology, IEA based on GSTT1 (Hsa)
- Icam1 (intercellular adhesion molecule 1): marker via orthology, IEA based on ICAM1 (Hsa)
- Il21r (interleukin 21 receptor): implicated via orthology, IEA based on IL21R (Hsa)
- Irf4 (interferon regulatory factor 4): marker via orthology, IEA based on IRF4 (Hsa)
- Mki67 (antigen identified by monoclonal antibody Ki 67): marker via orthology, IEA based on MKI67 (Hsa)
- Mthfr (methylenetetrahydrofolate reductase): implicated via orthology, IEA based on MTHFR (Hsa)
- Myd88 (myeloid differentiation primary response gene 88): implicated via orthology, IEA based on MYD88 (Hsa)
- Nfkbia (nuclear factor of kappa light polypeptide gene enhancer in B cells inhibitor, alpha): implicated via orthology, IEA based on NFKBIA (Hsa)
- Prdm1 (PR domain containing 1, with ZNF domain): marker via orthology, IEA based on PRDM1 (Hsa)
- Smurf2 (SMAD specific E3 ubiquitin protein ligase 2): implicated, TAS (Smurf2<Gt(RRA098)Byg>) PMID:28107482
- Trp53 (transformation related protein 53): implicated, TAS (Trp53<tm1.2Awbr>) PMID:21411755

Disease: diffuse large B-cell lymphoma
A large B-cell lymphoma that is consisting of medium-sized to large B cells with a diffuse growth pattern.
Identifier: DOID:0050745
Synonyms: diffuse histiocytic lymphoma; diffuse histiocytic lymphomas; diffuse large cell lymphoma; diffuse large-cell lymphomas; diffuse large lymphoid lymphoma; DLBCL
Parent terms: is a large B-cell lymphoma
